bulimia nervosa
Xenopus tropicalis, Alliance of Genome Resources disease annotations

An eating disorder characterized by the restraining of food intake for a period of time followed by an over intake or binging period that results in feelings of guilt and low self-esteem.

Identifier: DOID:12129
Synonyms: BN; hyperorexia nervosa
Parent terms: is a eating disorder; is a Bulimia
Evidence codes: IEA electronic annotation

Associated genes (3):
- comt.2 (catechol-O-methyltransferase gene 2): implicated via orthology, IEA based on COMT (Hsa)
- comt (catechol-O-methyltransferase): implicated via orthology, IEA based on COMT (Hsa)
- LOC100135405 (uncharacterized LOC100135405): implicated via orthology, IEA based on COMT (Hsa)
